microRNA set: Chromosome 6
Species: Rattus norvegicus
Database: miEAA, miRBase Chromosomes mature

microRNAs (125):
rno-miR-411-5p, rno-miR-1193-3p, rno-miR-369-5p, rno-miR-540-5p, rno-miR-376a-3p, rno-miR-3068-3p, rno-miR-412-5p, rno-miR-376a-5p, rno-miR-666-3p, rno-miR-494-3p, rno-miR-3543, rno-miR-203b-5p, rno-miR-667-5p, rno-miR-543-5p, rno-miR-379-3p, rno-miR-134-3p, rno-miR-758-3p, rno-miR-3576, rno-miR-770-3p, rno-miR-487b-5p, rno-miR-493-3p, rno-miR-329-5p, rno-miR-410-5p, rno-miR-345-5p, rno-miR-153-5p,
rno-miR-342-3p, rno-miR-541-5p, rno-miR-299a-3p, rno-miR-345-3p, rno-miR-431, rno-miR-496-3p, rno-miR-203a-3p, rno-miR-1188-5p, rno-miR-154-3p, rno-miR-539-3p, rno-miR-299b-3p, rno-miR-3084a-5p, rno-miR-540-3p, rno-miR-136-5p, rno-miR-3592, rno-miR-134-5p, rno-miR-203b-3p, rno-miR-3558-5p, rno-miR-1247-3p, rno-miR-494-5p, rno-miR-434-5p, rno-miR-679, rno-miR-411-3p, rno-miR-409a-3p, rno-miR-3072,
rno-miR-153-3p, rno-miR-127-5p, rno-miR-382-3p, rno-miR-495, rno-miR-673-5p, rno-miR-485-3p, rno-miR-667-3p, rno-miR-299b-5p, rno-miR-1843a-5p, rno-miR-300-5p, rno-miR-382-5p, rno-miR-3084b-3p, rno-miR-377-3p, rno-miR-1843a-3p, rno-miR-376b-5p, rno-miR-665, rno-miR-380-5p, rno-miR-136-3p, rno-miR-370-3p, rno-miR-412-3p, rno-miR-369-3p, rno-miR-323-3p, rno-miR-409b, rno-miR-3595, rno-miR-539-5p,
rno-miR-544-3p, rno-miR-381-5p, rno-miR-337-3p, rno-miR-1193-5p, rno-miR-380-3p, rno-miR-376c-3p, rno-miR-299a-5p, rno-miR-770-5p, rno-miR-3593-3p, rno-miR-376c-5p, rno-miR-3593-5p, rno-miR-3544, rno-miR-410-3p, rno-miR-409a-5p, rno-miR-758-5p, rno-miR-203a-5p, rno-miR-127-3p, rno-miR-668, rno-miR-487b-3p, rno-miR-496-5p, rno-miR-1188-3p, rno-miR-329-3p, rno-miR-3558-3p, rno-miR-541-3p, rno-miR-485-5p,
rno-miR-379-5p, rno-miR-337-5p, rno-miR-300-3p, rno-miR-377-5p, rno-miR-434-3p, rno-miR-342-5p, rno-miR-543-3p, rno-miR-323-5p, rno-miR-341, rno-miR-1247-5p, rno-miR-433-5p, rno-miR-433-3p, rno-miR-370-5p, rno-miR-3068-5p, rno-miR-376b-3p, rno-miR-6331, rno-miR-493-5p, rno-miR-3579, rno-miR-3084a-3p, rno-miR-381-3p, rno-miR-154-5p, rno-miR-673-3p, rno-miR-3578, rno-miR-544-5p, rno-miR-666-5p
